# hsa-miR-30c

Organism: Homo sapiens
Source: Harmonizome dataset TargetScan Predicted Conserved microRNA Targets
Set type: microRNA
Association: target gene-microRNA associations predicted using conserved miRNA seed sequences
Measurement: association by computational motif search

Genes (1338):
DLGAP1, UBE2J1, MAML1, EPG5, MKRN3, RAB22A, STK38L, OMG, TMEM181, MAP3K21, KLHL20, R3HDM1, ELMOD2, NR4A2, SCN8A, CYRIA, PLEKHM3, LMLN, LGI1, SYNGR3, LMBR1, STRIP1, SOX9, SRSF7, KLF10,
IL1RAPL2, AUNIP, BRD10, ZNF280B, CLIP4, SH3PXD2A, ANKHD1, ANKRA2, METAP2, VAT1L, ZNF197, CARF, ADAM19, LHX8, HNRNPA3, FAM91A1, EED, LRRC17, BECN1, NAALADL2, MAN1A2, ERICH3, TMCC1, CCNK, HNRNPUL2,
NRG3, COL25A1, SDAD1, PRDM1, TTC8, PRPF40A, STX2, GPR75-ASB3, OTUD6B, PAAF1, TENT5A, TENT2, OXR1, GNPDA1, SLC12A6, DPY19L1, ZNF608, PDSS1, RASA1, EAF1, SCN1A, SCN9A, C3orf18, CLRN1, BRD1,
KIAA1549, SCN3A, GALNT7, RHOB, VKORC1L1, ZPBP2, GRIA2, EPB41, RRAD, SEC23A, AKAP10, ZBTB6, YTHDC1, JOSD1, RCOR3, RAB15, FAP, OVOL1, RAB32, PDE7A, COL9A3, VSTM4, NUS1, WDR44, ACTC1,
SEC22A, CSAD, FZD3, PTPN2, PGM3, GATM, SETD7, SGCB, GALR1, KLHL28, TTLL7, ZSCAN29, CAT, HBS1L, IFNAR2, PPARGC1B, GOLGA1, CAMK4, ZBTB11, ORC2, SOCS3, MIGA2, POP1, RUBCNL, ASB3,
STK39, SLC25A34, DOCK7, SMIM11, ABL1, KXD1, EXTL2, CEP76, ACTR3C, TANK, KCNJ18, DDAH1, PPP4R4, SPEN, PNKD, ANKRD17, C9orf72, SNX8, P4HA2, CTHRC1, SCN2A, ZNF746, CADPS, CALCR, CYYR1,
SLC7A10, VPS13C, SAMD4A, TAF4B, CTTNBP2NL, LARGE1, JAKMIP2, CHMP2B, ALG9, ARHGEF6, MIS12, TOGARAM1, STOML1, UBE2I, CPNE8, TXNDC5, LCLAT1, FOXD1, SEMA3A, USP48, CHST2, PCDH20, GLDC, PFN2, PPP1R14C,
IL1A, SLC29A3, GABRB1, LRRC40, STOX2, TMEM87A, MAP4K4, SNAI1, MAST4, NT5E, RPS6KA2, SH3RF1, KSR1, LEPR, PARP8, CDC37L1, CYB561, RUNX2, DESI2, SLC41A2, CCDC43, ASB4, PAPOLA, ITGA4, GCNT2,
TBC1D10B, PAWR, ZNRF1, DACT1, RAPGEF4, REV1, RNF220, RPRD1A, XPR1, ZNF644, TENM3, DLL4, CHL1, DBF4, RFTN2, KMT2C, PPP3R1, RNF157, MICAL1, AP1B1, FAM43A, PIK3CD, PPIL3, LIN28B, DPY19L3,
RASD1, PAPOLB, NDEL1, SHOC2, CAMK2D, SEC22C, JPH4, TFDP1, GALNT1, NEFL, KLHL24, MINPP1, GNAO1, EPC2, SUV39H2, WDR82, HLX, GIGYF1, NFATC3, HIVEP1, COL13A1, UBN2, PTPDC1, DDIT4, SYNCRIP,
JARID2, TMEFF1, CBX3, MFHAS1, FRZB, RECK, TWF1, ESCO1, TIMP3, CHD7, RFX6, MSANTD3-TMEFF1, CCNE2, MBTPS2, MICOS10, DOLPP1, LRRC8D, SEPTIN7, S100PBP, FHIP2A, PLPPR4, SH2B3, PHTF2, SLC35A5, ELOVL5,
DIP2C, PTPN13, PPID, DNAJC13, CEP350, RHEBL1, ATOSA, TASP1, MBOAT1, CAMK2N1, GALNT3, SETD5, ST8SIA4, ABI3BP, GNG10, DNAJC25-GNG10, ERLIN1, GLCCI1, KDM3A, MBNL3, LOX, RALGPS1, CHORDC1, SOCS1, ARID1A,
CD2AP, WWP1, SPHKAP, MAT2A, ADGRA3, AVL9, FBXO32, RAB8A, A1CF, NSG1, NEUROD1, GRM5, TENM1, MPL, GMNC, ASCC3, UBE2V2, LCORL, UCP3, C8orf44, RAB4B, LRFN2, NAGPA, PGP, BDP1,
TOX, PICALM, TMEM170B, YPEL2, ITGA6, UNC5C, NRP2, SNX30, CBX2, TTBK1, PPP1R12A, MAP3K5, DGKZ, FNDC3A, VPS26B, MFSD6, YWHAZ, BAHD1, ZCCHC2, GCLC, TMEM229A, TNPO3, YPEL5, CHST1, KCNA4,
LYN, ITGB3, HERC3, CRACD, CAPZA1, ITSN1, RARG, MMD, FOXG1, SNX10, FAM110B, EVI5, GPR108, SLC5A11, LRCH2, MZT1, ABCC9, CARS1, PTPRK, DMXL2, RAB38, DIP2B, GRAMD2A, IGF2R, IP6K3,
BCOR, LIMCH1, JAKMIP3, PIP4K2A, CELSR3, C1orf174, TMEM121, TUSC3, TTPA, GFPT2, GPR26, STK17B, SIX4, RALGDS, PGCKA1, ERRFI1, SLC1A2, BNC1, ZNF521, LMBR1L, PRUNE2, CDCA7, CYP24A1, LIN7C, SSR3,
ADAM9, BRWD3, JAK1, GRB10, PAFAH1B2, KCNJ12, GRM3, BTBD10, PON2, PRICKLE1, MLXIP, FGD6, CCDC117, IRF4, SCYL3, RNMT, CCDC120, MAGI2, USP2, ADRA2A, FLVCR2, NAP1L3, ZNF382, CEP41, DGKD,
CHD1, CBLB, DCUN1D3, RWDD4, SON, ELL, RBM12, PIGX, STAC, ARID4A, GAREM1, ZMYND8, INSIG2, FKBP3, BCL2L11, ZDHHC21, ACVR1, UBE3C, PSMD7, ZNF704, GXYLT1, HHIPL1, NFAT5, HECW1, RAB7A,
VAMP3, SNTB2, RIMBP2, TNKS, SCARA5, RAB11A, CUL2, STXBP1, SRGAP3, RAPGEF2, SLC38A7, UBAC1, UBE2G1, SNX33, BRWD1, RARB, ARL6IP6, GUCY2C, SIRT1, SNX6, MARCHF6, GLCE, ADAMTS9, SLC6A9, MYBL2,
DNMT3A, LRRC8C, FAM133A, SPCS3, TIA1, FBXL14, COMT, KRAS, SMAD2, PNN, RFX7, ARHGAP26, GALNT2, FAM81A, IRS1, AVEN, SEMA6B, PIGA, MEX3B, ATP2B2, ARPC5, PIRT, STX17, HERC2, ANKS4B,
NRIP1, DORIP1, EEA1, VAPA, TBC1D2B, EPDR1, FRMPD1, NEFM, XPO1, CCDC71L, RAB23, C12orf76, BIRC6, KIAA0408, NECAB1, RELL1, GOLGA4, GMEB2, PTGFRN, B4GALT6, STARD3, TRPA1, MAGI3, ZNF71, DLGAP4,
DCX, PLXNC1, CSNK1A1, UBE2D3, AGO3, B3GNT5, SLC35B4, ZBTB39, CPSF6, UBE2F, SLC30A4, MARCHF8, TMEM26, TAOK1, MYH11, LIFR, BTBD7, ITGA5, CSNK1G1, MARK1, PCDH10, CNKSR2, RAP1B, ZNF22-AS1, REEP3,
STAG2, ZBTB41, SOX13, PTP4A1, PPIL4, CAPN5, MXRA5, WDR7, WDR1, CALB2, MAP3K12, RFX2, AP2A1, MIA3, FNIP2, PPIP5K2, AP3S1, PCGF5, TCIM, PARP16, PER2, LCOR, CLCC1, MTDH, JAG2,
MIER3, MIER2, SLC35D3, IFNLR1, CCNT2, ATP2B1, TPRG1L, ATRN, TDG, TTC28, SSX2IP, SORCS3, RORA, ITPK1, ADAM22, PGM1, CALD1, ACAP2, LHX1, NAPG, RCBTB1, ADAMTS3, GDA, TMOD2, LNPK,
FHOD3, TSPYL4, PROSER1, SAMTOR, YAF2, BNIP3L, CECR2, SPAG9, PPP1R2, RNF169, SOX12, ZNF200, ANO4, SLC7A11, CCDC178, RGS2, SYPL1, DLG5, NEDD4L, ARID5B, INTS2, ZFAND5, HEPHL1, CACNB2, TACC1,
ATF1, RAD23B, PITPNM2, PRRT2, STIMATE, GPCPD1, BCL11B, EDC3, BEAN1, MAP6, AFAP1L2, HDAC5, PITPNB, RAVER2, BAZ2B, ATG5, RAD9B, SLC25A36, AMOTL2, NAA25, HDAC9, THAP12, SACK1F, TNRC6A, RIOK3,
SNX18, NRXN3, EML4, SIK3, PKNOX2, RALGPS2, INO80D, ARID4B, FANCF, MYO5A, EPB41L5, ADGRL3, HNRNPC, VCF1, LIN28A, ADRA1D, KCNJ3, CFL2, CDC7, KIF16B, FAF2, SNX16, MAST3, NECAP1, RTN4R,
EML1, SERPINE1, IER2, MIS18BP1, SNAPIN, CEACAM1, JADE3, UBN1, MEIS2, PDCL, SLC35F4, PDCD10, LCP1, SEC24A, ESPN, SNX1, CCDC148, DSTYK, TENT5C, SLC6A3, KLF13, PRRG1, MINAR1, RNF122, ZCCHC10,
EPB41L4B, TET1, EDEM3, GSKIP, CCNJL, MNT, CELF4, SEMA6D, MCF2L, LSM14B, SNX29, POGLUT1, FBXO28, DAGLA, TRAPPC14, NOTCH1, DEXI, PHF20, DCTN4, PAG1, AP4E1, CCNY, SLC22A5, BRAP, TCF7,
RAPH1, SMARCD2, SMAP1, FIGN, SMARCA5, MIB1, SACS, MYH10, PSME3, EYA2, SCAF4, AHNAK, FAM217B, CLOCK, NHLH2, NCOA3, ADGRA2, UBE2D2, VOPP1, ZFC3H1, POLR1D, IKZF2, RNF7, RGL1, MAN1B1,
TRIQK, CRACDL, SUPT3H, UNKL, POU4F2, USP15, ERMAP, SYN2, SMAD1, FZD2, SLC5A3, TNIP1, PSD3, CELF3, PLCXD3, GNAI2, PI4K2B, RUNX1, SLC9A8, ADRB1, CACHD1, CHKA, PDGFRB, TIMP2, NHS,
SEPTIN8, NKX2-2, VIP, ZSWIM5, VAT1, BCL9, FXR1, TNXB, DMD, CCDC6, ARFGEF3, ATL2, PRCD, MTTP, IDH1, ATAD2B, SOCS6, THBS2, USP45, FAM13C, SUCLG2, HOXA11, ARL15, NTNG1, PSMD9,
PER3, PPP1R18, TMTC3, RCOR1, TBL1X, BCL6, NPTXR, DENND1B, AMOTL1, ARL4A, NEURL1B, HOXB8, LATS2, NRBF2, RAP2C, TCP11L1, E2F3, OVOL2, NFIB, CPEB3, SH3KBP1, TRIM9, GARRE1, LRRC3, ZDHHC20,
TULP4, RBM15B, CBFB, IDE, HTRA3, DHX40, MFSD11, SLC6A15, GNA13, PGM2L1, KREMEN1, MARCHF4, RASSF10, LYST, PITPNM3, ZCCHC4, KLF11, RAB3D, NEDD4, NADK, SEC61A2, SEL1L3, RGS6, PCDH17, REEP1,
ATP2A2, TMC7, CIT, MIMS2, DDX46, TMEM106B, STIM2, UBE2R2, HELZ, RASL12, HYCC1, TTC39A, MEX3D, MVB12B, PPP3CB, ACTN1, IFFO2, POLR3G, FBXO34, APBA1, TBPL1, NAP1L1, IRF2BP2, PDE5A, COTL1,
SURF4, CA10, RAP2B, P4HA1, YOD1, N4BP2, SIX1, MBNL2, MEX3C, FYB2, SSBP3, SSBP2, FRK, CEP85L, AZIN1, MRPS25, MAFG, ATP8B1, SFXN1, GABRA5, GLUD1, SLC6A6, ZBTB18, SLC9A4, ELFN2,
ABL2, TSPAN33, FAM199X, SBF1, RNF44, PPARGC1A, CELF5, MBNL1, USP44, RALGAPB, CPEB2, PTPN21, NKTR, B3GALNT2, IRS2, TNRC6C, TMEM97, HCN1, SATB1, TUBGCP3, NKAIN2, GTF2H1, RASGRP3, NAV3, RABL6,
USP37, PIEZO2, LPGAT1, ARAP2, ING5, PRR14L, PHF13, SLC38A1, KCTD3, PAX3, OSBPL8, KALRN, PLAGL2, E2F7, PEX3, CNTN4, HPS4, PPP3CA, HMGB3, NID1, MAB21L1, CTNND2, NCAM1, TPM4, MATR3,
NOD2, RTKN2, PLEKHO2, ZSWIM6, TLCD4, SATB2, FBXO45, TLL2, ZNF518A, CNOT6, STYX, SPAST, VAV3, DCAF5, DOC2A, RAB39B, FOXO3, CLCF1, PGGT1B, ZNF264, BDNF, ZFYVE26, BSN, MID2, GRHL1,
NR3C1, PELI1, FAM13A, CNGB3, KIF3A, PRKAR1A, PLS1, SUSD6, DTNA, ARK2C, IER5, RANBP9, NEGR1, ZBED4, NPAS2, PIK3R2, ABCD2, SGMS2, SSH2, SSH1, ZNF711, TRIL, GJA1, PLPP5, PDP2,
PCDH19, CDH13, CAMK2N2, IRX4, C8orf44-SGK3, GPT2, SGK3, ARHGEF3, SEC23IP, NFYB, ARMH3, KPNA3, SETD1B, ZFP36L2, CDK12, ATXN1, ESRRG, PLEKHA7, RASAL2, PUS10, CHIC1, NREP, HIPK2, SBK1, KCTD7,
CEP44, PCGF3, PPFIA2, PHIP, KATNBL1, FBXL20, CERS6, PBRM1, GOT2, SLC36A1, IGF1, KPNA6, SOX4, GZF1, FRMD6, VANGL1, MTX3, RASSF4, SLC44A5, JDP2, KHNYN, WIPF3, PPM1E, PHACTR2, RNF170,
SLC25A30, SOS1, ERG, ZCCHC14, WASHC4, LDLR, RASGEF1A, ARL10, TSC1, CHD9, NOVA1, RUNDC3B, GAN, EOGT, SIDT2, C19orf12, HOOK3, MARCKS, SPTLC2, SLC39A11, WWTR1, HLF, MAL, HSPA5, CEP170B,
PHETA1, FYCO1, PLCG1, ELAVL3, SLC12A5, ACTR1A, SOBP, PITX1, NALF1, UBE2O, MFAP3L, ATP8B2, CACNA1D, DIPK2A, PLCB4, RAI14, SEZ6L, CRCP, MIDEAS, NOL4L, CMTM4, ADAMTS14, IL2RA, TRDN, ME1,
ZNF770, ZNF652, SLC22A23, CALML4, TRIM23, EFNA3, UST, KMT2D, ARID3A, TENT4B, NHSL3, KIF3C, MAU2, RANBP10, EFR3A, NCOR2, JUNB, TAB3, STX16, TRERF1, CHFR, CHD5, PPTC7, ZEB2, NCALD,
ZBTB10, SEC62, RFFL, SIAH2, ALPK3, FRS2, PTBP3, RPRD2, EPHB2, STK35, ERC2, GRHL2, MBD6, PDSS2, UNC5D, NUCKS1, COPS7B, DLG2, KCTD5, NRG2, PROM1, TSPAN2, BEND4, DLGAP2, EIF5A2,
ERAP1, TRAM2, GOSR2, MOV10, ADAM12, OSTM1, SPTY2D1, RIMS1, AP3M1, CACNA1C, SLC16A14, BEND3, NTM, ZBTB7A, ZYG11B, FAM168B, CAMTA1, PIP4K2B, TRPM7, ARL4C, DPYSL2, DENND5B, CABLES2, MAF, PABPC1L2B,
PABPC1L2A, DENND11, RLIM, B3GAT1, SAMD8, MAP3K1, PLXNA1, GID4, WIPF1, NFIA, LRP6, FLVCR1, KDM6B, LRRC58, FOXA1, NUAK1, CERT1, ZNF148, SAP30BP, EVI5L, NR2F2, MAP3K2, FBXL17, ELMO1, TNRC6B,
FNDC3B, LARP1, STXBP5, YTHDF3, MRTFB, IPMK, AFF3, CRKL, PHC3, LYSMD3, CILK1, ZSCAN22, NR3C2, SLC35F1, EBF3, EDNRA, FUT4, LPP, ELL2, CORO2A, HYCC2, BACH1, FAM131B, CCPG1, ZDHHC17,
TMEM192, ADAM11, BCL2, VAV2, NUFIP2, GDNF, CTDSPL2, SLC38A2, MCTS1, PEAK1, CNTN2, BMP7, UBE2K, PRTG, CAMKK2, PALM2AKAP2, TMEM121B, SDK2, KMT2A, PPP1R9A, GIGYF2, AFF4, EGR3, CSRNP3, RBFOX1,
EPN2, ADO, FAM124A, NR5A2, FOXP4, MAP3K13, DSEL, TP53INP1, WBP1L, SLC39A10, NF1, ADAMTS5, ENAH, GLI2, HCFC2, CPEB4, DCP2, KLF9, NCS1, ATP8A1, ADAMTS6, IGF1R, ADRA2B, AMER1, ILDR2,
TMEM135, MTCL2, HIC2, SNX27, B4GALT5, DRP2, LHFPL2, GRIN2A, ELK4, GPR180, BBX, WNK3, TEAD1, ONECUT2, LARP4, STC1, HTT, SEPTIN3, FRMD4A, ZNF831, SLC4A7, CLN8, MYSM1, HIPK1, CYLD,
ZNF507, TNPO1, CADM2, SLC7A6, CALU, NSD1, PLXNA2, MICAL3, C21orf91, SCAMP1, RAB27B, NRK, SP4, USP47, BNC2, BCL11A, PDE4D, ZCCHC24, ANKRD52, SEC14L2, KCNN3, WNT7B, AGO1, STX6, MDM4,
DCP1A, CCDC97, NACC2, C10orf105, OTULIN, ATRNL1, ZBTB34, BACH2, SENP5, MARCHF3, QKI, KLF12, VASH1

Link: http://www.targetscan.org/cgi-bin/targetscan/vert_70/targetscan.cgi?mirg=hsa-miR-30c
